# GNAQ

Organism: Homo sapiens
Source: miEAA, miRTarBase mature

microRNAs (25):
- hsa-miR-128-3p
- hsa-miR-129-5p
- hsa-miR-142-3p
- hsa-miR-21-5p
- hsa-miR-25-3p
- hsa-miR-3130-3p
- hsa-miR-32-5p
- hsa-miR-3613-3p
- hsa-miR-363-3p
- hsa-miR-3658
- hsa-miR-367-3p
- hsa-miR-4511
- hsa-miR-4668-3p
- hsa-miR-4775
- hsa-miR-500a-5p
- hsa-miR-501-5p
- hsa-miR-548b-3p
- hsa-miR-5579-3p
- hsa-miR-5589-3p
- hsa-miR-590-3p
- hsa-miR-653-5p
- hsa-miR-6885-3p
- hsa-miR-767-5p
- hsa-miR-92a-3p
- hsa-miR-92b-3p
